brush border
Bos taurus, Gene Ontology annotations

The dense covering of microvilli on the apical surface of an epithelial cell in tissues such as the intestine, kidney, and choroid plexus; the microvilli aid absorption by increasing the surface area of the cell.

Identifier: GO:0005903
Parent terms: is a cluster of actin-based cell projections; part of apical part of cell
Child terms with annotated genes: brush border membrane (28)
Aspect: cellular component
Evidence codes: IBA biological aspect of ancestor; IEA electronic annotation; ISS sequence or structural similarity

Genes annotated directly (8):
- AQP1 (aquaporin 1): located in, ISS
- MME (membrane metalloendopeptidase): located in, ISS; IEA
- SLC34A2 (solute carrier family 34 member 2): located in, IEA | is active in, IBA
- USH1C (USH1 protein network component harmonin): located in, IEA; ISS
- SLC2A2 (solute carrier family 2 member 2): is active in, IBA
- MYO1D (myosin ID): located in, IEA; ISS (part of intestinal villus)
- SLC34A3 (solute carrier family 34 member 3): is active in, IBA | located in, IEA
- MYO1A (myosin IA): is active in, IBA | located in, ISS; IEA

Genes annotated directly: located in, IEA (26):
LCTL MYH14 F6QSX2 NHERF4 CUBN ADD3 ENPEP SOAT2 MYL12B ACTB MYO7B MYL6 DNM1L LRP2 CAPZB MYO6 ATP6V0A4 ACTN3 A0AAF6YHR7 LIMA1 CORO2A PLS1 EPS8 RALGDS FLII
PRKCI

Further genes annotated to more specific terms (22):
ABCG2 B4GALT1 CD36 CLTRN CYBRD1 DRD5 E1BHC0 GNA12 GNA13 NHERF1 PDZK1 PLD2 SLC17A4 SLC20A2 SLC28A3 SLC3A1 SLC6A19 SLC75A1 SLC7A11 SLC7A9 SLC9A3 TRPM6
